# Gliosarcoma

Organism: Homo sapiens
Source: Enrichr library Rare Diseases GeneRIF Gene Lists
Set type: genes associated with a disease
Resource: https://www.ncbi.nlm.nih.gov/gene/about-generif

Genes (25):
SOX2 MMP2 BRAF IDH2 MMP9 STOML3 SNAI2 KIR2DS2 AQP1 TWIST1 KIT MTDH TP53 IDH1 EGFR MGMT TNC CD70 RB1 TGFB1 LHFPL6 CTNNB1 FREM2 PRKCE PDGFRA
